# Group I intron splicing

Organism: Dictyostelium discoideum
Source: Gene Ontology annotations
Aspect: biological process
Evidence codes: ISS sequence or structural similarity

The splicing of Group I introns. This occurs by a ribozymic mechanism where the intron sequence forms a distinct 3D structure, characteristic of Group I introns and involved in determining the locations of the splice sites (there do not appear to be consensus splice site sequences) as well as having a role in catalyzing the splicing reactions, though protein factors are also required in vivo. Splicing occurs by a series of two transesterification reactions, generally with exogenous guanosine as the initiating nucleophile. The intron is excised as a linear piece (though it may subsequently circularize).

Genes annotated directly (1):
- mleuS (leucine-tRNA ligase): acts upstream of or within, ISS

Identifier: GO:0000372
Parent terms: is a RNA splicing, via transesterification reactions with guanosine as nucleophile
